# Plasma cell leukemia

Organism: Homo sapiens
Source: Enrichr library Rare Diseases GeneRIF ARCHS4 Predictions
Set type: genes associated with a disease
Resource: https://www.ncbi.nlm.nih.gov/gene/about-generif

Genes (200):
ABCC1, ACSL1, ACTR2, ACTR3, ADCY7, ADGRE5, ADORA2A, AMPD3, ANAPC2, ANXA11, AP5B1, ARAP1, ARHGAP27, ARHGAP30, ARHGAP4, ARHGAP45, ARHGEF1, ARHGEF2, BCL3, CCR5, CD4, CD53, CD68, CDC42SE1, CEBPB,
CHMP4B, CHPF2, CHST11, CLCN7, CMTR1, CSK, CTDSP1, CTSZ, CYTH1, CYTH4, DENND4B, DHX58, DNM2, DOCK2, DPP7, EFHD2, EHBP1L1, EHD1, ELF4, ELL, EMILIN2, EML3, FBRS, FLII, FMNL1,
FOSL2, FURIN, GAK, GBP2, GMIP, GNAI2, GPSM3, GRAMD1A, GRINA, GRK2, GRN, HCK, HCLS1, HELZ2, HLA-A, HLA-B, HLA-E, ICAM1, IGF2R, IL10RA, IL17RA, IL4R, ISY1-RAB43, ITGAX, KDM2A,
KHNYN, KLF13, LAMP1, LAPTM5, LCP1, LCP2, LGALS9, LILRB2, LITAF, LRP10, LYN, MAN2B1, MAP2K3, MAPKAPK2, MBD2, MCL1, MGAT1, MOB3C, MSN, MVP, MYH9, MYO1G, MYO9B, NADK, NBEAL2,
NCF2, NCKAP1L, NFKB1, NFKB2, NINJ1, NLRC5, NOD2, NUCB1, OGFR, OSCAR, PACSIN2, PARP10, PARP12, PFKFB3, PICALM, PIK3AP1, PIK3R5, PILRA, PIM3, PLAUR, PLCB2, PLEKHM2, PLEKHO2, PML, PNPLA6,
PPM1M, PPP1R18, PPP1R9B, PPP6R1, PRKCD, PSAP, PTPN1, PTPN6, RAB35, RAB5C, RAPGEF1, RASSF5, RELB, RELT, REXO1, RHOG, RIN3, RIPK1, RNF19B, RPS6KA1, SBNO2, SDF4, SEPTIN9, SH3BP1, SIGLEC9,
SIRPA, SLC15A3, SMAP2, SPI1, SQOR, STAT5A, STAT6, STK40, STX11, STXBP2, SUN2, SUPT6H, SUSD6, SZRD1, TAP1, TBC1D2B, TCIRG1, TEP1, TFE3, TGFB1, TGOLN2, THEMIS2, TICAM1, TLN1, TLR2,
TMBIM1, TMEM127, TNFAIP2, TNFRSF14, TNFRSF1A, TNFRSF1B, TNIP1, TOM1, TPP1, TRAF1, TRAPPC10, TRIM25, TYK2, TYMP, UNC93B1, UPF1, USP12, VASP, WDR1, WDR81, WIPF1, ZC3H12A, ZDHHC5, ZNFX1, ZYX
